abnormal prospore membrane
Schizosaccharomyces pombe, PomBase single-locus phenotype annotations

A physical cellular phenotype in which the presence, distribution, or morphology of the prospore membrane is abnormal.

Identifier: FYPO:0004953
Synonyms: abnormal forespore membrane
Parent terms: is a abnormal subcellular component
Child terms with annotated genes: excess prospore membrane present (2)

Genes whose perturbation gives this phenotype (2):
- dma1 (mitotic spindle checkpoint ubiquitin ligase Dma1): dma1delta (deletion, microscopy) PMID:20980623; dma1delta (deletion, microscopy) PMID:20826461
- syb1 (synaptobrevin family receptor): syb1-C98R (amino_acid_mutation, Knockdown, microscopy) PMID:23709180

Further genes annotated to more specific terms (2):
- pik3 (phosphatidylinositol 3-kinase Pik3)
- sst4 (ESCRT 0 complex subunit sst4)
